Organism: Homo sapiens
Source: Harmonizome dataset GO Biological Process Annotations
Set type: biological process
Association: gene-biological process associations from curated gene annotations
Measurement: association by literature curation

Genes (29):
EXOSC4 EXOSC9 LSM6 LSM7 EXOSC5 XRN1 LSM3 LSM1 EXOSC8 DDX6 EDC3 EXOSC2 EXOSC6 LSM4 EDC4 PATL1 DCP1A EXOSC3 EXOSC7 CNOT7 CNOT8 EXOSC1 DCP1B LSM2 CNOT6
LSM5 DIS3 DCPS DCP2

Gene set: exonucleolytic nuclear-transcribed mrna catabolic process involved in deadenylation-dependent decay
The chemical reactions and pathways resulting in the breakdown of the transcript body of a nuclear-transcribed mRNA that occurs when the ends are not protected by the 3'-poly(A) tail. (Gene Ontology, GO_0043928)
Link: http://amigo.geneontology.org/amigo/term/GO:0043928
